Disease: autosomal dominant intellectual developmental disorder 7
Species: Xenopus laevis
Database: Alliance of Genome Resources disease annotations
Description: An autosomal dominant intellectual developmental disorder that is characterized by intellectual disability including impaired speech development, autism spectrum disorder including anxious and/or stereotypic behavior problems, and microcephaly and that has material basis in an autosomal dominant mutation of the DYRK1A gene on chromosome 21q22.13.
Identifier: DOID:0070037
Synonyms: autosomal dominant mental retardation 7; autosomal dominant non-syndromic intellectual disability 7; DYRK1A-RELATED CONDITION; DYRK1A-RELATED DISORDER; DYRK1A-RELATED INTELLECTUAL DISABILITY SYNDROME; DYRK1A syndrome
Parent terms: is a autosomal dominant intellectual developmental disorder
Evidence codes: IEA electronic annotation

Associated genes (3):
- dyrk1a.L (dual specificity tyrosine-(Y)-phosphorylation regulated kinase 1A L homeolog): implicated via orthology, IEA based on DYRK1A (Hsa)
- dyrk1a.S (dual specificity tyrosine-(Y)-phosphorylation regulated kinase 1A S homeolog): implicated via orthology, IEA based on DYRK1A (Hsa)
- dyrk1a.2.L (dual-specificity tyrosine-(Y)-phosphorylation regulated kinase 1A, gene 2 L homeolog): implicated via orthology, IEA based on DYRK1A (Hsa)
